GO term: cyclohydrolase activity
Species: Saccharomyces cerevisiae S288C
Database: Gene Ontology annotations
Description: Catalysis of the hydrolysis of any non-peptide carbon-nitrogen bond in a cyclic amidine, a compound of the form R-C(=NH)-NH2, in a reaction that involves the opening of a ring.
Identifier: GO:0019238
Parent terms: is a hydrolase activity, acting on carbon-nitrogen (but not peptide) bonds, in cyclic amidines
Child terms with annotated genes: GTP cyclohydrolase activity (2); IMP cyclohydrolase activity (2); methenyltetrahydrofolate cyclohydrolase activity (2); phosphoribosyl-AMP cyclohydrolase activity (1)
Aspect: molecular function
Evidence codes: IBA biological aspect of ancestor; IMP mutant phenotype

Genes annotated directly (1):
- RIB1 (GTP cyclohydrolase II): enables, IMP PMID:4555411; IBA

Further genes annotated to more specific terms (6):
HIS4, ADE3, ADE17, ADE16, FOL2, MIS1
